post-traumatic stress disorder
Mus musculus, Rat Genome Database disease ontology annotations

An anxiety disorder which results from a traumatic experience that results in psychological trauma.

Identifier: DOID:2055
Synonyms: acute post traumatic stress disorder; chronic post traumatic stress disorder; delayed onset post traumatic stress disorder; post-traumatic neuroses; posttraumatic neuroses; posttraumatic stress disorder
Parent terms: is a anxiety disorder; is a acute stress disorder
Evidence codes: IEP expression pattern; ISO sequence orthology

Genes annotated directly (22):
- Ank3 (ankyrin 3, epithelial): ISO PMID:23796624
- Bax (BCL2-associated X protein): ISO PMID:23381833
- Bcl2 (B cell leukemia/lymphoma 2): ISO PMID:23381833
- Bdnf (brain derived neurotrophic factor): susceptibility, ISO PMID:23319005 | treatment, ISO PMID:28791385
- Cacna1c (calcium channel, voltage-dependent, L type, alpha 1C subunit): ISO from ClinVar PMID:32332995
- Casp12 (caspase 12): ISO PMID:25331812
- Casp9 (caspase 9): ISO PMID:25331812
- Cnr1 (cannabinoid receptor 1): ISO from CTD PMID:34262461
- Cnr2 (cannabinoid receptor 2): ISO from CTD PMID:34262461
- Fkbp5 (FK506 binding protein 5): ISO from ClinVar PMID:18349090
- Fos (Fos proto-oncogene, AP-1 transcription factor subunit): disease progression, IEP PMID:27421892
- Grin2a (glutamate receptor, ionotropic, NMDA2A (epsilon 1)): treatment, ISO PMID:28791385
- Hspa5 (heat shock protein family A (Hsp70) member 5): ISO PMID:25331812
- Il2 (interleukin 2): ISO PMID:21714072
- Mdm2 (MDM2 proto-oncogene): ISO PMID:23174211
- Nr3c1 (nuclear receptor subfamily 3, group C, member 1): ISO PMID:21584742
- Ntrk2 (neurotrophic tyrosine kinase, receptor, type 2): ISO PMID:20863519
- Oprm1 (opioid receptor, mu 1): severity, ISO PMID:22143634
- Pdia3 (protein disulfide isomerase associated 3): ISO PMID:25331812
- Sigmar1 (sigma non-opioid intracellular receptor 1): treatment, ISO PMID:28791385
- Tph2 (tryptophan hydroxylase 2): treatment, ISO PMID:31494960
- Wfs1 (wolframin ER transmembrane glycoprotein): treatment, ISO PMID:17968352
